microRNA: gga-miR-6633-5p
Species: Gallus gallus
Database: miRDB v6.0
Method: targets predicted by MirTarget, scored from 50 to 100; a score above 80 is most likely real

Predicted targets, score 80 to 90 (151):
LOC107049174, TNRC6C, CNTN4, HDAC4, DCAF7, LYPD6, ARID1B, LOC419250, KIF3B, KCTD5, SPTLC1, SH3PXD2A, KHDC4, NBEA, SKIDA1, ROBO2, GEN1, CARD11, EAF1, SPON1, EPHA5, TMEM200A, HLCS, STN1, NBN,
NKAPL, EBF2, CD151, ARHGAP20B, ARFGAP1, EVI5, AUTS2, KCNQ3, C20H20ORF24, ITGA1, GAS7, ATP2C1, PPM1A, CSF1R, PAK2, KIF26A, WDR35, LPAR4, ZFAND3, GAREM1, VSNL1, CENPE, RPS6KA3, CDK14, ARL11,
PLK4, AFF3, USP3, KLHL18, SPPL3, FAM204A, KLHL11, PTAR1, IFNAR1, UBE2G1, TCHP, LRRC66, HDX, GRIN2A, SAP30, MCU, HIC2, REEP2, HECTD2, CLIP1, CAMSAP1, DCP2, CNKSR2, SCN1A, CHST13,
MAN1A2, ZNF385D, METTL25, MKRN2OS, CST3, MIGA2, MAP2K2, SYNGAP1, LOC426385, KLHL15, ADGRF4, LRRC8C, GCG, MED13L, FOXN2, PECAM1, LOC107049033, ERH, PRKCDBP, CLIC5, FRK, SEPTIN5, ADD3, ARF1, RTKN2,
MAF, RSPH14, SLC6A2, USP6NL, ANXA4, TBLX1, CETN3, IL20RB, PHYHIPL, CCDC127, SPAG6, IGBP1, MED13, STK17B, EPHA2, TEAD3, PRPF4B, GPR26, PLA2G4B, ZNF518A, DCAF17, JAG2, CPPED1, ULK2, INTS1,
SLC22A15, DICER1, RREB1, CPQ, NCBP3, NOBOX, CREB3L2, UBE2H, VGLL3, SMAD9, ZBTB49, STXBP5, CTNND2, AMPD3, DOK6, CHRNA6, PARP16, YTHDF1, ZBTB5, MYLIP, TRPS1, CIMIP1, EPHB2, JAZF1, NR2C2,
SPCS3

Predicted targets, score 90 to 100 (81):
- ABHD12 (abhydrolase domain containing 12)
- ADAM12 (ADAM metallopeptidase domain 12)
- ADGRL2 (adhesion G protein-coupled receptor L2)
- ANKRD12 (ankyrin repeat domain 12)
- ARHGAP42 (Rho GTPase activating protein 42)
- ATF7IP (activating transcription factor 7 interacting protein)
- BRSK1 (BR serine/threonine kinase 2)
- C1GALT1 (core 1 synthase, glycoprotein-N-acetylgalactosamine 3-beta-galactosyltransferase 1)
- C1QL2 (complement component 1, q subcomponent-like 2)
- C2CD2 (C2 calcium dependent domain containing 2)
- CAMK1D (calcium/calmodulin dependent protein kinase ID)
- CAPN10 (calpain 10)
- CAPZB (capping actin protein of muscle Z-line beta subunit)
- CCSER1 (coiled-coil serine rich protein 1)
- CD28 (CD28 molecule)
- CDH22 (cadherin 22)
- CEP128 (centrosomal protein 128)
- CFAP44 (cilia and flagella associated protein 44)
- CHL1 (cell adhesion molecule L1 like)
- CLIP4 (CAP-Gly domain containing linker protein family member 4)
- DCDC2 (doublecortin domain containing 2)
- DCLRE1A (DNA cross-link repair 1A)
- DDB2 (damage specific DNA binding protein 2)
- DIPK2B (divergent protein kinase domain 2B)
- DUT (deoxyuridine triphosphatase)
- ELFN2 (extracellular leucine rich repeat and fibronectin type III domain containing 2)
- EP300 (E1A binding protein p300)
- ERBB4 (erb-b2 receptor tyrosine kinase 4)
- EYA3 (EYA transcriptional coactivator and phosphatase 3)
- FGA (fibrinogen alpha chain)
- FGFRL1 (fibroblast growth factor receptor-like 1)
- GARS (glycyl-tRNA synthetase)
- GLCCI1 (glucocorticoid induced 1)
- HTT (huntingtin)
- INO80D (INO80 complex subunit D)
- KCNK9 (potassium two pore domain channel subfamily K member 9)
- KLHL5 (kelch like family member 5)
- MAN1C1 (mannosidase, alpha, class 1C, member 1)
- MAP3K9 (mitogen-activated protein kinase kinase kinase 9)
- MAU2 (MAU2 sister chromatid cohesion factor)
- NCOA7 (nuclear receptor coactivator 7)
- NOX3 (NADPH oxidase 3)
- ONECUT2 (one cut homeobox 2)
- PDS5B (PDS5 cohesin associated factor B)
- PHPT1L (phosphohistidine phosphatase 1 like)
- PLEKHB2 (pleckstrin homology domain containing B2)
- PPP1R3B (protein phosphatase 1 regulatory subunit 3B)
- PRKAR2A (protein kinase cAMP-dependent type II regulatory subunit alpha)
- PRKCA (protein kinase C alpha)
- PSD3 (pleckstrin and Sec7 domain containing 3)
- RAB10 (RAB10, member RAS oncogene family)
- RAB8B (RAB8B, member RAS oncogene family)
- RAD51B (RAD51 paralog B)
- RPRD1B (regulation of nuclear pre-mRNA domain containing 1B)
- SCNN1A (sodium channel epithelial 1 alpha subunit)
- SENP2 (SUMO specific peptidase 2)
- SENP8 (SUMO/sentrin peptidase family member, NEDD8 specific)
- SERPIND1 (serpin family D member 1)
- SF3B4 (splicing factor 3b subunit 4)
- SH3D19 (SH3 domain containing 19)
- SIAH3 (siah E3 ubiquitin protein ligase family member 3)
- SIK1 (salt inducible kinase 1)
- SLITRK6 (SLIT and NTRK like family member 6)
- SMG5 (SMG5, nonsense mediated mRNA decay factor)
- SNX25 (sorting nexin 25)
- SNX30 (sorting nexin family member 30)
- ST13 (ST13 Hsp70 interacting protein)
- STC2 (stanniocalcin 2)
- TCTN3 (tectonic family member 3)
- TGFA (transforming growth factor alpha)
- TMEM41A (transmembrane protein 41A)
- TMEM63A (transmembrane protein 63A)
- TRIM67 (tripartite motif containing 67)
- TXNDC9 (thioredoxin domain containing 9)
- U2AF1 (U2 small nuclear RNA auxiliary factor 1)
- WDR62 (WD repeat domain 62)
- XKR6 (XK related 6)
- XPO1 (exportin 1)
- XPO4 (exportin 4)
- YWHAG (tyrosine 3-monooxygenase/tryptophan 5-monooxygenase activation protein gamma)
- ZFHX3 (zinc finger homeobox 3)

Transcript models since retired from RefSeq, score 80 or more (171):
NM_001030605 XM_001233227 XM_001233229 XM_003643687 XM_004934602 XM_004936202 XM_004936599 XM_004945280 XM_004945282 XM_004945994 XM_004947184 XM_004949174 XM_015272648 XM_015273697 XM_015275131 XM_015275241 XM_015275300 XM_015275840 XM_015275946 XM_015275967 XM_015276562 XM_015276666 XM_015277054 XM_015277523 XM_015277530
XM_015278073 XM_015278187 XM_015278219 XM_015278281 XM_015278480 XM_015278482 XM_015278828 XM_015278958 XM_015279759 XM_015279819 XM_015280412 XM_015280413 XM_015280556 XM_015281103 XM_015281398 XM_015281400 XM_015281965 XM_015282053 XM_015282263 XM_015282331 XM_015282763 XM_015283042 XM_015283193 XM_015283194 XM_015283709
XM_015283795 XM_015283914 XM_015284506 XM_015284526 XM_015284687 XM_015284688 XM_015284689 XM_015284690 XM_015284948 XM_015284958 XM_015284968 XM_015285083 XM_015285256 XM_015285389 XM_015285667 XM_015285814 XM_015285939 XM_015285966 XM_015286157 XM_015286601 XM_015286602 XM_015286603 XM_015286604 XM_015286605 XM_015286606
XM_015286609 XM_015286805 XM_015286807 XM_015287020 XM_015287022 XM_015287023 XM_015287271 XM_015287337 XM_015287743 XM_015287939 XM_015288228 XM_015288333 XM_015288338 XM_015288343 XM_015288721 XM_015288984 XM_015289087 XM_015289088 XM_015289089 XM_015289090 XM_015289091 XM_015289096 XM_015289393 XM_015289608 XM_015289832
XM_015289870 XM_015289871 XM_015289957 XM_015290325 XM_015291930 XM_015291931 XM_015292281 XM_015292286 XM_015292292 XM_015292547 XM_015292907 XM_015292908 XM_015292909 XM_015292910 XM_015292911 XM_015292912 XM_015292913 XM_015292914 XM_015292915 XM_015292916 XM_015292917 XM_015292918 XM_015292919 XM_015293181 XM_015293214
XM_015293216 XM_015293332 XM_015294163 XM_015294165 XM_015295215 XM_015295220 XM_015296384 XM_015296385 XM_015296386 XM_015296394 XM_015296594 XM_015296595 XM_015297521 XM_015297522 XM_015297523 XM_015298319 XM_015298528 XM_015298532 XM_015298535 XM_015298548 XM_015298556 XM_015298560 XM_015298564 XM_015298573 XM_015298594
XM_015298603 XM_015298609 XM_015298613 XM_015298618 XM_015298628 XM_015298758 XM_015299187 XM_015299188 XM_015299189 XM_015299190 XM_015299362 XM_015299764 XM_015300294 XM_015300303 XM_015300310 XM_015300318 XM_414763 XM_415406 XM_417224 XM_424021 XM_424842
